Organism: Homo sapiens
Source: CellMarker 2.0
Tissue: Kidney
Condition: normal

Marker genes (8):
- CD14 (CD14 molecule): experiment (PMID 31209404, 32754283, 33659005, 33936064)
- CD68 (CD68 molecule): experiment (PMID 27228084)
- FCGR1A (Fc gamma receptor Ia): reported as CD64; experiment (PMID 33659005)
- FCGR3A (Fc gamma receptor IIIa): reported as CD16; experiment (PMID 31209404, 33659005)
- FCN1 (ficolin 1): experiment (PMID 33936064)
- LYZ (lysozyme): experiment (PMID 32754283, 33936064)
- Lyz2: experiment (PMID 35213222)
- VCAN (versican): experiment (PMID 33936064)

Cell type: Monocyte, Kidney
Cell Ontology: CL:0000576
Papers: Plasma Soluble (Pro)renin Receptor Reflects Renal Damage. PloS one 2016 (PMID 27228084) | The immune cell landscape in kidneys of patients with lupus nephritis. Nature immunology 2019 (PMID 31209404) | Single-cell analysis reveals immune landscape in kidneys of patients with chronic transplant rejection. Theranostics 2020 (PMID 32754283) | A Novel Inflammatory Dendritic Cell That Is Abundant and Contiguous to T Cells in the Kidneys of Patients With Lupus Nephritis. Frontiers in immunology 2021 (PMID 33659005) | A Partial Picture of the Single-Cell Transcriptomics of Human IgA Nephropathy. Frontiers in immunology 2021 (PMID 33936064) | Identification of kidney injury released circulating osteopontin as causal agent of respiratory failure. Science advances 2022 (PMID 35213222)
